Organism: Rattus norvegicus
Source: Gene Ontology annotations
Aspect: molecular function
Evidence codes: ISO sequence orthology; ISS sequence or structural similarity

Genes annotated directly (1):
- Sirt2 (sirtuin 2): enables, ISS; ISO

GO term: histone benzoyllysine debenzoylase activity
Catalysis of the reaction: N(6)-benzoyl-L-lysyl-[protein] + NAD+ + H2O = 2''-O-benzoyl-ADP-D-ribose + nicotinamide + L-lysyl-[protein].
Identifier: GO:0140228
Parent terms: is a histone modifying activity
